GO term: growth cone leading edge
Species: Homo sapiens
Database: Gene Ontology annotations
Description: That part of the growth cone which represents the distal part of the structure.
Identifier: GO:0061850
Parent terms: is a cell leading edge; part of peripheral region of growth cone
Aspect: cellular component
Evidence codes: IEA electronic annotation

Genes annotated directly (1):
- ARPC3 (actin related protein 2/3 complex subunit 3): located in, IEA
